ahg deficiency disease; hemophilia a
Homo sapiens, Harmonizome dataset GAD Gene-Disease Associations

disease cluster belonging to disease group hematological (Genetic Association Database)

Set type: disease
Association: gene-disease associations curated from genetic association studies
Measurement: genetic association by data aggregation from genome-wide association and other genetic association studies

Genes (12):
HLA-DRB1, CTLA4, F5, TNF, F8, MTHFR, IL10, HLA-C, F2, HLA-DQB1, HLA-B, HLA-A
